# G beta:gamma signalling through PI3Kgamma

Organism: Homo sapiens
Source: Harmonizome dataset Reactome Pathways 2024
Set type: pathway
Association: protein-pathway associations from curated pathways
Measurement: association by literature curation

Genes (25):
- AKT1 (AKT serine/threonine kinase 1)
- AKT2 (AKT serine/threonine kinase 2)
- AKT3 (AKT serine/threonine kinase 3)
- GNB1 (G protein subunit beta 1)
- GNB2 (G protein subunit beta 2)
- GNB3 (G protein subunit beta 3)
- GNB4 (G protein subunit beta 4)
- GNB5 (G protein subunit beta 5)
- GNG10 (G protein subunit gamma 10)
- GNG11 (G protein subunit gamma 11)
- GNG12 (G protein subunit gamma 12)
- GNG13 (G protein subunit gamma 13)
- GNG2 (G protein subunit gamma 2)
- GNG3 (G protein subunit gamma 3)
- GNG4 (G protein subunit gamma 4)
- GNG5 (G protein subunit gamma 5)
- GNG7 (G protein subunit gamma 7)
- GNG8 (G protein subunit gamma 8)
- GNGT1 (G protein subunit gamma transducin 1)
- GNGT2 (G protein subunit gamma transducin 2)
- PDPK1 (3-phosphoinositide dependent protein kinase 1)
- PIK3CG (phosphatidylinositol-4,5-bisphosphate 3-kinase catalytic subunit gamma)
- PIK3R5 (phosphoinositide-3-kinase regulatory subunit 5)
- PIK3R6 (phosphoinositide-3-kinase regulatory subunit 6)
- RHOA (ras homolog family member A)

Link: https://reactome.org/PathwayBrowser/#/R-HSA-392451
